Frankliniella occidentalis: curated Gene Ontology annotations
Source: UniProt-GOA
Evidence codes: IDA direct assay

2',3'-cyclic GMP-AMP synthase activity (molecular function, GO:0061501)
- cGLR (Cyclic GMP-AMP synthase-like receptor): enables, IDA PMID:37379839

double-stranded DNA binding (molecular function, GO:0003690)
- cGLR: enables, IDA PMID:37379839
